Organism: Homo sapiens
Source: Enrichr library Rummagene signatures
Set type: gene sets mined from supplementary tables of open-access papers
Resource: https://rummagene.com/

Labelled down (454):
AAMDC, AARD, ABL1, ACE2, ACKR3, ACTG1, ACTN1, ADAMTS9, AGAP1, AGPAT4, ALDH3B1, ALX3, AMACR, ANKRD10, ANKRD16, ANP32A, ANP32CP, ANXA5, APTX, ARHGEF7, ARL5B, ASAP1, ASIC2, ASRGL1, ATE1,
ATF2, ATOX1, ATP13A3, ATP2A1, ATP2B4, ATP5IF1, ATXN3, B3GALT1, BAZ1A, BAZ2B, BCL11A, BIN3, BIRC5, BMP8A, BMP8B, BNIP3, BRD3, BRINP3, CACNA1G, CADM1, CAPZB, CARD14, CBX5, CBY3, CCDC18,
CCN2, CCND2, CCNJ, CD109, CD27, CDC42EP3, CDK14, CDK6, CELF2, CENPS, CENPS-CORT, CENPV, CEP290, CEP295, CEP83, CFAP70, CHD2, CHURC1-FNTB, CLEC2D, CMIP, CNN3, CNOT2, CNTF, COG7, COLEC11,
COX17, CRLF3, CTTNBP2NL, CUL4A, DAPK1, DCPS, DCST1, DENND10, DENND10P1, DFFA, DIP2A, DIPK1B, DISC1, DLGAP1, DMKN, DNAH2, DNASE1, DNASE1L2, DPY19L3, DPY19L4, DR1, DSEL, ECE1, EEF2K, EFCAB3,
EIF2AK3, EIF3J, EIF4ENIF1, EIF6, EMP2, EMSY, ENSA, EPB41L4A, EPN2, ERO1A, ESRP2, EXOSC10, EXT1, EYA4, EZR, FABP5, FABP5P3, FAM184B, FARP1, FAS, FBXO24, FBXO38, FBXO46, FGF13, FKBP4,
FMC1, FMC1-LUC7L2, FNTB, FOXK2, FOXN3, FOXP1, FPGT-TNNI3K, FRG1, FSIP1, FSIP2, FUBP3, FUS, G3BP1, GABPB1, GALNT7, GALNT9, GATA6, GLIS2, GLRX5, GMEB2, GNAS, GNG5, GNG5B, GNRHR, GORAB,
GOSR2, GOT1, GRM3, GSK3B, GSTM4, GTF2H2, GTF2H2C, GTF2H2C_2, H3C13, H3C14, H3C15, HAND2, HEATR1, HHIP, HNRNPM, ID2, INTS6, ITCH, ITGA3, ITGA6, ITGA9, ITPRID2, ITPRIPL2, JMJD1C, KCNMB3,
KCNQ5, KCNRG, KDM4C, KHDC1, KHDC1L, KHDRBS2, KIF9, KLF6, KLHDC1, KLRC4-KLRK1, KLRK1, KPNA3, LDHA, LDLRAD4, LHFPL6, LMO7, LRR1, LRRC52, LRRC75A, LSS, LYPD1, LYZ, MAGI1, MAGI2, MAMDC2,
MAP3K2, MARCHF11, MCF2L, MED13L, MEF2C, MEIS2, METTL4, METTL9, MICAL2, MICAL3, MICOS10, MLLT6, MMADHC, MORC3, MPC1, MSI1, MSRB3, MTURN, MUC20, MYH11, MYLK, MYO9A, N4BP2L2, NAV1, NAV2,
NCAM1, NDST1, NOP14, NPNT, NPPA, NR2E3, NR2F2, NR4A2, NR6A1, NRDC, NREP, NSD3, NSUN6, NT5C3A, OGG1, OR2A1, OR2A4, OR2A42, OR2A7, P3H2, PAIP2B, PAK3, PALM2AKAP2, PARD3, PAX8,
PAXBP1, PBX2, PCBP1, PCGF3, PCMTD1, PDE4D, PDE4DIP, PDE5A, PDPK1, PDPK2P, PEG3, PFN2, PHC3, PIK3CD, PITPNB, PKD1L3, PLEKHA7, PLS3, PMP22, POFUT2, POMT1, POPDC1, POPDC3, POU5F1, POU5F1B,
PREP, PRICKLE1, PRKACB, PRKAR2A, PRSS23, PSMA5, PSMD7, PSMG4, PSPC1, PTDSS2, PTGER3, PTPRD, PTPRG, PTPRK, QKI, RAB30, RAD51, RALBP1, RARA, RARRES2, RASSF8, RBBP6, RBL2, RBM38, RBM5,
RBMS3, RBMX, RCC1, RCCD1, REV3L, RFPL1, RFPL2, RFPL3, RFPL4A, RFPL4AL1, RGMB, RIPK2, RNF11, RNF139, RNF144A, RORA, RPAIN, RPS12, RSBN1L, RTN3, SAE1, SAT1, SBF2, SCAI, SCAMP1,
SCG5, SEC24B, SEMA5A, SENP5, SERHL, SERHL2, SFRP1, SIK3, SIPA1L1, SIVA1, SLC15A4, SLC16A1, SLC20A2, SLC22A23, SLC22A5, SLC24A5, SLC25A18, SLC2A1, SLC35E2A, SLC35E2B, SLC3A2, SLC9A3, SMN1, SMN2, SND1,
SNX10, SPDYE4, SPOPL, SREBF2, SRP14, SRSF1, SRSF2, SRSF3, ST7, STAB2, STAG2, STEAP1, STEAP1B, STX18, STX6, SUN2, SV2C, SVIL, SYT2, TBC1D24, TBC1D2B, TCTN2, TENM2, TGFB2, THBS4,
THY1, TIAL1, TIMM23, TIMM23B, TIPARP, TMEM123, TMEM161B, TMEM63A, TMEM64, TMEM72, TNNI3K, TOMM6, TOX, TP73, TPD52L2, TPT1, TPT1P8, TRAF3IP2, TRAF7, TRIM50, TRNAU1AP, TRRAP, TSPAN5, TTC12, TTC23,
TTYH2, TUBA4A, UBR4, UPK3B, UPRT, USP17L1, USP17L10, USP17L11, USP17L12, USP17L13, USP17L15, USP17L17, USP17L18, USP17L19, USP17L2, USP17L20, USP17L21, USP17L22, USP17L24, USP17L25, USP17L26, USP17L27, USP17L28, USP17L29, USP17L3,
USP17L30, USP17L4, USP17L5, USP17L6P, USP17L7, USP17L8, USP3, VAMP7, VASH1, VCPKMT, WDFY3, WDR37, WDR74, WT1, XBP1, XKR6, XPA, XRRA1, YLPM1, ZBED3, ZBTB37, ZBTB46, ZFHX3, ZMIZ2, ZNF213,
ZNFX1, ZRANB2, ZSCAN12, ZSWIM8

Gene set: PMC5116129-12861 2016 139 MOESM1 ESM.xls-down Adult Vs foetus-Unnamed 18
Study: PMC5116129
